# protein modification by small protein removal (GO:0070646)

Organism: Drosophila melanogaster
Source: FlyEnrichr library GO Biological Process 2018
Set type: genes annotated to a Gene Ontology biological process

Genes (53):
- CSN8 (COP9 signalosome subunit 8)
- Usp7 (Ubiquitin-specific protease 7)
- Usp30 (Ubiquitin specific protease 30)
- velo (veloren)
- CG3251 (uncharacterized protein)
- not (non-stop)
- Usp12-46 (Ubiquitin-specific protease 12/46)
- Usp47 (Ubiquitin specific protease 47)
- CSN1a (COP9 signalosome subunit 1a)
- alien (alien)
- caly (calypso)
- CSN5 (COP9 signalosome subunit 5)
- CSN4 (COP9 signalosome subunit 4)
- Usp15-31 (Ubiquitin specific protease 15/31)
- Uch-L5 (Ubiquitin carboxy-terminal hydrolase L5)
- CYLD (Cylindromatosis)
- CR11023 (pseudo)
- puf (puffyeye)
- Ulp1 (Ulp1)
- DUBAI (Deubiquitinating apoptotic inhibitor)
- pira (pirate)
- trbd (trabid)
- Usp20-33 (Ubiquitin specific protease 20/33)
- Usp8 (Ubiquitin specific protease 8)
- CG2224 (uncharacterized protein)
- eIF3f2 (eukaryotic translation initiation factor 3 subunit f2)
- Usp2 (Ubiquitin specific protease 2)
- Den1 (Deneddylase 1)
- Duba (Deubiquitinating enzyme A)
- faf (fat facets)
- scny (scrawny)
- Josd (Josephin domain containing)
- CSN1b (COP9 signalosome subunit 1b)
- Usp1 (Ubiquitin specific protease 1)
- Usp39 (Ubiquitin specific protease 39)
- Usp16-45 (Ubiquitin specific protease 16/45)
- Usp14 (Ubiquitin specific protease 14)
- eIF3f1 (eukaryotic translation initiation factor 3 subunit f1)
- Uch-L5R (Uch-L5-related)
- CSN7 (COP9 signalosome subunit 7)
- CG9062 (uncharacterized protein)
- CG7857 (uncharacterized protein)
- Usp5 (Ubiquitin specific protease 5)
- Rpn11 (Regulatory particle non-ATPase 11)
- CSN6 (COP9 signalosome subunit 6)
- CG32110 (uncharacterized protein)
- CSN3 (COP9 signalosome subunit 3)
- otu (ovarian tumor)
- Usp10 (Ubiquitin specific protease 10)
- Uch (Ubiquitin carboxy-terminal hydrolase)
- Sumo (Small ubiquitin like modifier)
- Yod1 (Yod1 deubiquitinase)
- Usp32 (Ubiquitin specific protease 32)
